Organism: Xenopus tropicalis
Source: Gene Ontology annotations
Aspect: biological process
Evidence codes: IBA biological aspect of ancestor

Genes annotated directly (3):
- amdhd2 (amidohydrolase domain containing 2): involved in, IBA
- gnpda1 (glucosamine-6-phosphate deaminase 1): involved in, IBA
- gnpda2 (glucosamine-6-phosphate deaminase 2): involved in, IBA

GO term: N-acetylglucosamine catabolic process
The chemical reactions and pathways resulting in the breakdown of N-acetylglucosamine. The D isomer is a common structural unit of glycoproteins in plants, bacteria and animals; it is often the terminal sugar of an oligosaccharide group of a glycoprotein.
Identifier: GO:0006046
Synonyms: N-acetylglucosamine breakdown; N-acetylglucosamine catabolism; N-acetylglucosamine degradation
Parent terms: is a N-acetylglucosamine metabolic process; is a glucosamine-containing compound catabolic process
